# Synpo2l

Organism: Mus musculus
Source: miEAA, miRTarBase mature

microRNAs (6):
- mmu-miR-329-3p
- mmu-miR-362-3p
- mmu-miR-466f-3p
- mmu-miR-466i-3p
- mmu-miR-466m-3p
- mmu-miR-466o-3p
